Organism: Rattus norvegicus
Source: Reactome, Enrichment Map gene sets
Note: members projected from human orthologs

Genes (6):
- Atf1 (activating transcription factor 1)
- Mapkapk2 (MAPK activated protein kinase 2)
- Rps6ka1 (ribosomal protein S6 kinase A1)
- Rps6ka2 (ribosomal protein S6 kinase A2)
- Rps6ka3 (ribosomal protein S6 kinase A3)
- Rps6ka5 (ribosomal protein S6 kinase A5)

Pathway: CREB phosphorylation
Identifier: 10185063
